negative regulation of aldosterone secretion
Homo sapiens, Gene Ontology annotations

Any process that stops, prevents or reduces the frequency, rate or extent of aldosterone secretion.

Identifier: GO:2000859
Parent terms: is a negative regulation of mineralocorticoid secretion; is a regulation of aldosterone secretion
Regulates: negatively regulates aldosterone secretion
Aspect: biological process
Evidence codes: IEA electronic annotation; ISS sequence or structural similarity

Genes annotated directly (1):
- KCNK9 (potassium two pore domain channel subfamily K member 9): involved in, ISS; IEA
